# FU97

Organism: Homo sapiens
Source: Enrichr library DepMap CRISPR GeneDependency CellLines 2023
Set type: genes whose CRISPR knockout reduces the fitness of a cancer cell line
Resource: https://depmap.org/

Genes (495):
NR5A2, SPCS1, GADD45GIP1, TPPP, MT2A, CXCL1, TAFAZZIN, PIK3R4, LIAS, COA6, AMY2A, WDR86, CEND1, APRT, KCNA10, VPS52, NPAS4, RCOR1, ZNF217, ZFP3, GFM1, KRT18, YME1L1, MYBL2, COQ6,
ALG12, SLC31A1, GCSH, PTMS, MASP2, ASIC1, FAAP20, CDC42SE1, ARPP19, NDUFB6, UQCR10, SLC33A1, CLPX, FDX1, WDR48, PI4KB, CCNT1, MLX, CACNB3, CEPT1, NDUFB2, HYDIN, SAP130, FSCN2, AHNAK,
TFAP4, LENG8, SLFNL1, TRUB2, NDUFAF5, NDUFS7, NDUFS2, TPM4, CDK5RAP3, DDX17, RSAD1, MRM2, KATNB1, ANKRD11, COQ7, NPEPPS, TSFM, CARS2, TNNT2, RERE, CEP131, RPUSD3, MTFMT, CTBP2, WDR73,
SIVA1, RBM10, NCOA6, C1QTNF4, METTL17, NDUFA2, TIMMDC1, SEPHS2, NUP58, FERMT2, MPI, QRSL1, ATXN7L3, PTBP1, RICTOR, KRTCAP2, PPM1G, NDUFV2, GOLGA8R, UGT2B11, SLC25A1, VPS45, WHAMM, NUBPL, GATAD2A,
PRAMEF20, C17orf58, CTRB2, OR7G2, RCOR2, ATP5MC1, FLI1, HNRNPA1L2, OR8A1, PC, KGD4, PDGFRA, TRMT10C, LSS, SCNM1, SCAF4, COX6C, MRPL50, STOML2, DDX39A, GATA4, API5, RTN4IP1, SETDB1, FOXK1,
NME2, SDHB, TRIB1, CNOT9, RILPL2, FDFT1, NFE2L3, TIMM8A, COX11, OR6C6, DPM1, MTRFR, VMA21, TFB1M, YBEY, NFU1, UFM1, SSX5, OR2C1, LCE3A, EP300, COX6B1, SLC3A2, EARS2, PDE12,
KIF14, SLX9, PYURF, PSMD9, NPB, DDN, PCNX3, FAAP100, STEAP3, NDUFA5, HNRNPD, OLFML3, HDHD5, MRPL1, MTERF3, MRPL17, FOXRED1, UBE2Z, KLB, RCC1L, OR4D2, HAPLN4, SMARCD1, TBC1D10C, HSD17B10,
BRI3, PRPS1, MRPS27, SLC30A1, ZFP69, TAF6L, MRPS2, UQCRB, H1-7, ARPC2, KATNA1, MTG1, CITED4, LIG1, VCL, COA5, KDM6A, PDCD6IP, PTCD1, RHBDF1, ZDHHC11, MRPL12, CAND1, PRUNE1, ATP23,
ISCA1, SLC25A51, HAP1, SMARCA4, TCF25, PRORP, LSM12, YIPF3, ARF1, SHISA5, NOA1, CLPP, MRPL24, MRPS7, BRD7, RNF123, CYC1, HMGN1, MRPL19, MPV17L2, TUBB3, MRPS30, MRPL46, ASS1, MRPS9,
NCOR1, CDC25A, RBSN, SLC25A5, CA5A, MAP1LC3B, CS, IBA57, SUCLA2, MIPEP, POT1, CHAMP1, NDUFA6, EXOC2, TSLIG3B, RASGRP2, JPH4, MAFF, GFM2, PRDX2, HAPLN2, DUXA, HOXD13, NFATC2IP, ARID2,
ANKFY1, NUDT8, SCYL1, ESPN, MRPL23, NDUFA10, CBX1, DHX30, HNRNPF, DIAPH3, DPM3, TRIM71, PABIR1, MRPL16, MRPS18B, MRPL15, SKI, THAP5, KMT2C, SLX4, VPS8, BOLA3, UBAP2L, FBXO11, DNAAF5,
PRRC2A, SLC25A10, XPNPEP3, AXIN1, MAF1, NPM3, GPI, RER1, OR4D1, LLPH, MRPL47, NUTM2A, CTAGE1, NDUFAF6, NMNAT1, MRPL3, MTRF1L, NDUFB5, SLC25A38, COIL, NUDT16L1, MRPL28, EAF1, ITGB5, HARS2,
H3-4, UBA5, KDM3B, NDUFA1, COA7, OR1D5, RHOF, TGFBRAP1, ZNF322, MANF, REXO2, RPUSD4, NSUN4, NDUFB4, AURKAIP1, PRAMEF12, MBTD1, OR4C46, APC, AHCYL1, MPHOSPH8, NCOA4, VPS54, MKRN1, NDUFV1,
KEAP1, COQ2, UBE2J2, MTIF3, FBLIM1, CTDNEP1, MRPL13, MRPS28, PARS2, NDUFAF4, INTS14, MRPS17, WARS2, MTIF2, MIMS1, CHTOP, FASN, ITGAV, UNC50, ISYNA1, NGLY1, CYP4F12, SCAF11, HIGD2A, FRS2,
ACAD9, HOXB6, RMND1, NDUFAF3, COX10, IFITM2, FARS2, ZNF284, SQLE, MCRIP2, MICOS10, NDUFC1, TOR2A, JMJD6, EIF4H, CRYGD, TEPSIN, KCTD10, SEPSECS, RHOA, PRKAR1A, TGIF2, DPY30, B3GNT4, C9orf78,
OGFR, OR2L5, SLC25A26, NFKBIE, PLEKHM1, MRPL58, CNN2, NDUFS1, SMS, FGFR4, LARS2, AKR1B15, ATP5PO, PIGC, MTF1, PPP6C, SFTA2, ICE2, GHSR, MIIP, SLC30A9, HNF1B, TKT, ARF3, SSBP1,
COASY, ARMC6, SLC25A19, CHCHD5, AARS2, GATC, VPS16, MZT2A, ATP5MGL, SINHCAF, OR4N2, STAMBP, GTPBP8, MRPL54, ERAL1, AK2, RANBP1, LYSMD1, ARHGEF5, GRSF1, UBR5, MRPL20, NDUFA8, ZNF143, PMM2,
SDHA, MIX23, MRPS31, CIT, MRPS25, BRMS1, SMAD7, ARHGAP29, SOX10, TEF, PARD6B, GLRX5, COX8A, AP1M1, RELA, LGALS9B, PASD1, HSBP1, CHCHD3, ZNF384, FGF19, ZC3HC1, COXFA4, NDUFAF7, PIAS1,
MXRA7, ZMYM4, TMEM230, PFDN4, TMSB10, BAP1, AIFM1, CENPX, LRRC37B, ATP5ME, COX5B, MRPL14, EEFSEC, SMG8, SLC25A28, C1QBP, SDHAF2, DLD, ATP5PF, TAF13, MRPL48, KMT2D, MRPL2, NASP, SUZ12,
TUFM, PDCD6, MRPS6, NDUFB8, YAP1, YPEL1, GATB, WBP1L, RAB11A, ZNF281, RAB5C, TNFRSF8, BCS1L, TEFM, OR1E2, HNRNPA1, HADHA, KRTAP5-3, GGT6, FUBP1
